# NOS2-CD74 complex

Organism: Gallus gallus
Source: Gene Ontology annotations
Aspect: cellular component
Evidence codes: IEA electronic annotation

A protein complex comprising nitric oxide synthase 2 and CD74. This stable complex formation is thought to prevent CD74 degradation by caspases.

Genes annotated directly (1):
- CD74 (CD74 molecule): part of, IEA

Identifier: GO:0035693
Parent terms: is a protein-containing complex
